phospholipid metabolic process
Danio rerio, Gene Ontology annotations

The chemical reactions and pathways involving phospholipids, any lipid containing phosphoric acid as a mono- or diester.

Identifier: GO:0006644
Synonyms: phospholipid metabolism
Parent terms: is a lipid metabolic process; is a organophosphate metabolic process
Child terms with annotated genes: glycerophospholipid metabolic process (143); sphingomyelin metabolic process (9); phospholipid biosynthetic process (96); phospholipid catabolic process (22); geranyl diphosphate metabolic process (1); geranylgeranyl diphosphate metabolic process (1); farnesyl diphosphate metabolic process (2); isopentenyl diphosphate metabolic process (2); dimethylallyl diphosphate metabolic process (1)
Aspect: biological process
Evidence codes: IBA biological aspect of ancestor; IEA electronic annotation

Genes annotated directly (2):
- cln8 (CLN8 transmembrane ER and ERGIC protein): involved in, IBA
- si:dkey-177p2.18 (si:dkey-177p2.18): involved in, IBA

Genes annotated directly: involved in, IEA (14):
- pla2g3 (phospholipase A2 group III)
- plpp1a (phospholipid phosphatase 1a)
- proca1 (protein interacting with cyclin A1)
- pla2g1b (phospholipase A2, group IB (pancreas))
- lpcat4 (lysophosphatidylcholine acyltransferase 4)
- plpp2a (phospholipid phosphatase 2a)
- mboat7 (membrane bound O-acyltransferase domain containing 7)
- lpcat2 (lysophosphatidylcholine acyltransferase 2)
- lpcat1 (lysophosphatidylcholine acyltransferase 1)
- plpp2b (phospholipid phosphatase 2b)
- pla2g12b (phospholipase A2, group XIIB)
- tafazzin (tafazzin, phospholipid-lysophospholipid transacylase)
- plppr5b (phospholipid phosphatase related 5b)
- plpp5 (phospholipid phosphatase 5)

Genes annotated directly: involved in, IEA; IBA (10):
plppr2b, plpp3, plppr4b, plppr4a, plpp4, plpp1b, plppr5a, plppr3a, plppr3b, plppr1

Further genes annotated to more specific terms (164):
nus1, pigb, efr3bb, chka, bpnt2, ptdss2, mtmr3, pip5kl1, mboat2b, inppl1b, pigx, pip4k2cb, pip4p1a, pik3c3, pigl, pip5k1aa, inpp5kb, pik3cg, pign, abhd8a, pgap2, cds1, si:ch211-168k14.2, dgkzb, inpp5a,
pld2, pla2g4ab, itpkb, plcl1, inpp5d, zmp:0000000629, mtmr7b, plch2b, fitm1l, pigv, pik3cb, chpt1, pcyt1bb, dhrsx, inpp5l, pi4kb, si:ch1073-145m9.1, ptena, pi4k2a, sgms2a, si:ch73-55i23.1, inpp5b, cept1a, plcb3, pnpla6,
pgp, pip5k1cb, vac14, pi4k2b, smpdl3b, pip5k1bb, inppl1a, inpp5f, inpp5e, pgap3, itpka, gpat3, hycc1, pla2g4cl1, hdhd5, ptdss1a, smpdl3a, pla2g4aa, uvrag, mtmr2, lipib, idi1, plaat1l.1, tmem269, plcl2,
ip6k1, etnk1, pla2g4f.2, pip4p2, itpkcb, pik3c2b, dgki, si:dkey-172j4.3, pi4kaa, kdsr, smpd2b, plce1, pla2g4c, pigp, si:ch211-117n7.6, smpd2a, si:rp71-17i16.5, mtmr1a, rarres3, mppe1, pi4kab, srd5a3, pigg, mtmr4, pmt,
bpnt1, zgc:101699, pikfyve, pla2g4f.1, pip5k1ab, synj1, ptdss1b, tamm41, angptl3, pik3c2g, pigm, sacm1la, mtmr8, pld1a, inpp4ab, fig4a, pigo, gdpd3b, pip4p1b, plpp6, gpam, agpat9l, pik3ca, selenoi, zgc:158659,
slc30a5, abhd5b, agpat5, abhd4, piga, plaat1, plaat1l.2, pip5k1ca, abhd12, inpp5ka, dgkaa, lclat1, fdft1, pip4k2ab, dgkza, lipia, smpd4, mvda, inpp4aa, inpp5ja, pik3c2a, pld1b, ttc7b, inpp4b, ocrl,
inpp5jb, mboat2a, ptenb, smpd5, pgs1, cept1b, ptpmt1, pip5k1ba, pisd, inpp1, smpd1, sacm1lb, pigw, plcb4a
